the visual cycle I (vertebrates)
Homo sapiens, Biocyc, Enrichment Map gene sets

Identifier: PWY-6861

Genes (16):
DHRS3, DHRS4, DHRS9, LRAT, RBP1, RBP2, RBP3, RBP4, RBP5, RDH10, RDH11, RDH12, RDH5, RDH8, RLBP1, RPE65
